Gene set: Hereditary folate malabsorption ORPHA:90045
Species: Homo sapiens
Database: Enrichr library Orphanet Augmented 2021
Set type: genes associated with a disease
Resource: http://www.orphadata.org/

Genes (101):
- GNA11 (G protein subunit alpha 11)
- MYO6 (myosin VI)
- TMEM37 (transmembrane protein 37)
- RTKN (rhotekin)
- ATP1B1 (ATPase Na+/K+ transporting subunit beta 1)
- SACK1H (scaffolding CK1 anchoring protein H)
- SEMA3B (semaphorin 3B)
- UNC13B (unc-13 homolog B)
- ALDH3A2 (aldehyde dehydrogenase 3 family member A2)
- TEAD1 (TEA domain transcription factor 1)
- LIMCH1 (LIM and calponin homology domains 1)
- ARHGEF16 (Rho guanine nucleotide exchange factor 16)
- MTARC2 (mitochondrial amidoxime reducing component 2)
- PPP1R26 (protein phosphatase 1 regulatory subunit 26)
- LGR4 (leucine rich repeat containing G protein-coupled receptor 4)
- SCARB1 (scavenger receptor class B member 1)
- SYBU (syntabulin)
- CEP170B (centrosomal protein 170B)
- EGFR (epidermal growth factor receptor)
- CAMSAP3 (calmodulin regulated spectrin associated protein family member 3)
- FKBP9 (FKBP prolyl isomerase 9)
- LRP5 (LDL receptor related protein 5)
- SLC22A5 (solute carrier family 22 member 5)
- KCTD3 (potassium channel tetramerization domain containing 3)
- MLXIPL (MLX interacting protein like)
- GPRC5C (G protein-coupled receptor class C group 5 member C)
- ARPIN (actin related protein 2/3 complex inhibitor)
- SHROOM3 (shroom family member 3)
- NHSL3 (NHS like 3)
- CLDN12 (claudin 12)
- CHDH (choline dehydrogenase)
- GOLM1 (golgi membrane protein 1)
- WWC1 (WW and C2 domain containing 1)
- SOWAHB (sosondowah ankyrin repeat domain family member B)
- OGDHL (oxoglutarate dehydrogenase L)
- PTGFRN (prostaglandin F2 receptor inhibitor)
- PLEKHA6 (pleckstrin homology domain containing A6)
- KIAA1671 (KIAA1671)
- SYT7 (synaptotagmin 7)
- EPHX1 (epoxide hydrolase 1)
- PLEKHH1 (pleckstrin homology, MyTH4 and FERM domain containing H1)
- SLC46A1 (solute carrier family 46 member 1)
- USP40 (ubiquitin specific peptidase 40)
- CTNND1 (catenin delta 1)
- LPIN3 (lipin 3)
- DDAH1 (dimethylarginine dimethylaminohydrolase 1)
- ATRN (attractin)
- SEMA4G (semaphorin 4G)
- VTN (vitronectin)
- AGAP1 (ArfGAP with GTPase domain, ankyrin repeat and PH domain 1)
- BCAR1 (BCAR1 scaffold protein, Cas family member)
- SPR (sepiapterin reductase)
- GOLT1A (golgi transport 1A)
- VWA1 (von Willebrand factor A domain containing 1)
- SHROOM1 (shroom family member 1)
- ARHGAP39 (Rho GTPase activating protein 39)
- LAMA5 (laminin subunit alpha 5)
- CDC42BPB (CDC42 binding protein kinase beta)
- C2orf72 (chromosome 2 open reading frame 72)
- TCAF1 (TRPM8 channel associated factor 1)
- PCYOX1 (prenylcysteine oxidase 1)
- PON2 (paraoxonase 2)
- MYO5B (myosin VB)
- EPB41L1 (erythrocyte membrane protein band 4.1 like 1)
- CMBL (carboxymethylenebutenolidase homolog)
- ADGRG6 (adhesion G protein-coupled receptor G6)
- SLC44A3 (solute carrier family 44 member 3)
- PTPN21 (protein tyrosine phosphatase non-receptor type 21)
- SCARB2 (scavenger receptor class B member 2)
- ZNRF3 (zinc and ring finger 3)
- GGCX (gamma-glutamyl carboxylase)
- NR2F6 (nuclear receptor subfamily 2 group F member 6)
- PC (pyruvate carboxylase)
- DDR1 (discoidin domain receptor tyrosine kinase 1)
- WFS1 (wolframin ER transmembrane glycoprotein)
- ADCY6 (adenylate cyclase 6)
- LAMB2 (laminin subunit beta 2)
- PLXNB1 (plexin B1)
- FARP1 (FERM, ARH/RhoGEF and pleckstrin domain protein 1)
- SLC7A2 (solute carrier family 7 member 2)
- CMTM4 (CKLF like MARVEL transmembrane domain containing 4)
- NGEF (neuronal guanine nucleotide exchange factor)
- PTPRF (protein tyrosine phosphatase receptor type F)
- CD276 (CD276 molecule)
- SOWAHA (sosondowah ankyrin repeat domain family member A)
- PEX11A (peroxisomal biogenesis factor 11 alpha)
- C1orf226 (chromosome 1 open reading frame 226)
- CPE (carboxypeptidase E)
- PTPRU (protein tyrosine phosphatase receptor type U)
- COBL (cordon-bleu WH2 repeat protein)
- EPB41L4B (erythrocyte membrane protein band 4.1 like 4B)
- TJP1 (tight junction protein 1)
- RAB17 (RAB17, member RAS oncogene family)
- TOM1L1 (target of myb1 like 1 membrane trafficking protein)
- TSKU (tsukushi, small leucine rich proteoglycan)
- CASKIN2 (CASK interacting protein 2)
- ZDHHC9 (zDHHC palmitoyltransferase 9)
- PDXK (pyridoxal kinase)
- RHPN2 (rhophilin Rho GTPase binding protein 2)
- DAG1 (dystroglycan 1)
- MMP15 (matrix metallopeptidase 15)
